DEVELOPMENTAL DELAY, IMPAIRED SPEECH, AND BEHAVIORAL ABNORMALITIES
Rattus norvegicus, Rat Genome Database disease ontology annotations

This disease is characterized by global developmental delay apparent from early childhood with intellectual disability.

Identifier: DOID:9000526
Synonyms: DDISBA; SPTBN1-RELATED CONDITION
Parent terms: is a intellectual disability; is a Developmental Disabilities; is a speech disorder
Evidence codes: ISO sequence orthology

Genes annotated directly (2):
- Arfgef1 (ARF guanine nucleotide exchange factor 1): ISO from ClinVar PMID:25741868
- Sptbn1 (spectrin, beta, non-erythrocytic 1): ISO from OMIM; ISO from ClinVar PMID:25741868
